Curated Gene Ontology annotations of one organism
Evidence codes: ISS sequence or structural similarity

nucleus (cellular component, GO:0005634)
- O42105 (Complexin-2): located in, ISS

perikaryon (cellular component, GO:0043204)
- O42105: located in, ISS

presynapse (cellular component, GO:0098793)
- O42105: located in, ISS

Organism: Narke japonica
